# predisposition to invasive fungal disease due to CARD9 deficiency

Organism: Homo sapiens
Source: GenCC gene-disease validity submissions

Genes (1):
- CARD9 (caspase recruitment domain family member 9): strong (autosomal recessive, Ambry Genetics); strong (autosomal recessive, Labcorp Genetics (formerly Invitae)) PMID:19864672 PMID:24131138; supportive (autosomal recessive, Orphanet) PMID:19864672 PMID:24131138

Identifier: MONDO:0008905
